GO term: nuclear-transcribed mRNA catabolic process, nonsense-mediated decay
Species: Saccharomyces cerevisiae S288C
Database: Gene Ontology annotations
Description: The nonsense-mediated decay pathway for nuclear-transcribed mRNAs degrades mRNAs in which an amino-acid codon has changed to a nonsense codon; this prevents the translation of such mRNAs into truncated, and potentially harmful, proteins.
Identifier: GO:0000184
Synonyms: mRNA breakdown, nonsense-mediated decay; mRNA catabolic process, nonsense-mediated; mRNA catabolism, nonsense-mediated; mRNA degradation, nonsense-mediated decay; nonsense-mediated mRNA decay; nuclear mRNA catabolic process, nonsense-mediated decay
Parent terms: is a nuclear-transcribed mRNA catabolic process
Child terms with annotated genes: nuclear-transcribed mRNA catabolic process, 3'-5' exonucleolytic nonsense-mediated decay (8); nuclear-transcribed mRNA catabolic process, 5'-3' exonucleolytic nonsense-mediated decay (1)
Aspect: biological process
Evidence codes: IBA biological aspect of ancestor; IDA direct assay; IEA electronic annotation; IMP mutant phenotype; IPI physical interaction; NAS non-traceable author statement

Genes annotated directly (16):
- CDC33 (translation initiation factor eIF4E): involved in, IDA PMID:15753296
- NMD2 (Nmd2p): involved in, IMP PMID:16611983; IEA; IBA
- TMA22 (Tma22p): acts upstream of or within, IMP PMID:38198768
- TMA20 (translation machinery-associated protein 20): acts upstream of or within, IMP PMID:38198768
- NMD4 (Nmd4p): involved in, IPI with NAM7 PMID:7883168
- DCP1 (Dcp1p): involved in, NAS PMID:15225544
- UPF3 (Upf3p): involved in, IEA; IBA
- STO1 (Sto1p): involved in, IDA PMID:15753296; IBA
- EBS1 (Ebs1p): involved in, IMP PMID:17984081; IBA
- PUB1 (Pub1p): involved in, IDA PMID:10892745; IBA
- NAM7 (ATP-dependent RNA helicase NAM7): involved in, IDA PMID:30218034; IMP PMID:8816461; IMP PMID:8816462; IEA; 1 more
- HCR1 (translation initiation factor eIF3 core subunit j): acts upstream of or within, IMP PMID:38198768
- FRE2 (ferric/cupric-chelate reductase): involved in, IDA PMID:31322728
- DCP2 (decapping enzyme complex catalytic subunit): involved in, NAS PMID:15225544; IEA
- XRN1 (chromatin-binding exonuclease XRN1): involved in, IMP PMID:10848586
- DBP2 (DEAD-box ATP-dependent RNA helicase DBP2): involved in, IPI with NAM7 PMID:7883168

Genes annotated directly: involved in, IBA (4):
ECM32, ESL1, ESL2, EST1

Complexes and other annotated entities (1):
- RNA decapping complex, DCP1-DCP2: involved in, NAS PMID:15225544

Further genes annotated to more specific terms (5):
SKI8 SKI2 SKI7 SKI3 SKI6
